Gene set: TG(20:3n6/20:1(11Z)/18:3(9Z,12Z,15Z))
Species: Homo sapiens
Database: Harmonizome dataset HMDB Metabolites of Enzymes
Link: http://www.hmdb.ca/metabolites/HMDB53790
Set type: metabolite
Association: protein-metabolite associations by manual literature curation
Measurement: association by literature curation

Genes (34):
- PNLIPRP2 (pancreatic lipase related protein 2 (gene/pseudogene))
- LIPE (lipase E, hormone sensitive type)
- CEL (carboxyl ester lipase)
- CES1 (carboxylesterase 1)
- LPL (lipoprotein lipase)
- MTTP (microsomal triglyceride transfer protein)
- CD36 (CD36 molecule (CD36 blood group))
- P4HB (prolyl 4-hydroxylase subunit beta)
- LIPC (lipase C, hepatic type)
- LIPF (lipase F, gastric type)
- CPT1B (carnitine palmitoyltransferase 1B)
- MOGAT3 (monoacylglycerol O-acyltransferase 3)
- PNLIPRP1 (pancreatic lipase related protein 1)
- PLB1 (phospholipase B1)
- APOB (apolipoprotein B)
- CETP (cholesteryl ester transfer protein)
- CPT2 (carnitine palmitoyltransferase 2)
- DGAT2 (diacylglycerol O-acyltransferase 2)
- SLC27A1 (solute carrier family 27 member 1)
- PNPLA4 (patatin like domain 4, phospholipase and triacylglycerol lipase)
- APOA4 (apolipoprotein A4)
- MOGAT1 (monoacylglycerol O-acyltransferase 1)
- APOA1 (apolipoprotein A1)
- PNPLA3 (patatin like domain 3, 1-acylglycerol-3-phosphate O-acyltransferase)
- APOA5 (apolipoprotein A5)
- CPT1A (carnitine palmitoyltransferase 1A)
- LIPG (lipase G, endothelial type)
- MGLL (monoglyceride lipase)
- LIPA (lipase A, lysosomal acid type)
- DGAT1 (diacylglycerol O-acyltransferase 1)
- PNLIP (pancreatic lipase)
- APOC3 (apolipoprotein C3)
- MOGAT2 (monoacylglycerol O-acyltransferase 2)
- APOE (apolipoprotein E)
